Organism: Sus scrofa
Source: Gene Ontology annotations
Aspect: biological process
Evidence codes: IBA biological aspect of ancestor; IEA electronic annotation

Genes annotated directly (3):
- CHST2 (carbohydrate sulfotransferase 2): involved in, IBA; IEA
- CHST4 (carbohydrate sulfotransferase 4): involved in, IBA; IEA
- CHST7 (carbohydrate sulfotransferase 7): involved in, IBA; IEA

Genes annotated directly: involved in, IEA (5):
- GNPDA2 (glucosamine-6-phosphate deaminase 2)
- GNPDA1 (glucosamine-6-phosphate deaminase 1)
- AMDHD2 (amidohydrolase domain containing 2)
- OGA (O-GlcNAcase)
- EXTL2 (exostosin like glycosyltransferase 2)

Genes annotated directly: involved in, IBA (4):
LOC100522551, CHST1, CHST3, MGAT3

Further genes annotated to more specific terms (1):
- NAGK

GO term: N-acetylglucosamine metabolic process
The chemical reactions and pathways involving N-acetylglucosamine. The D isomer is a common structural unit of glycoproteins in plants, bacteria and animals; it is often the terminal sugar of an oligosaccharide group of a glycoprotein.
Identifier: GO:0006044
Synonyms: N-acetylglucosamine metabolism
Parent terms: is a amino sugar metabolic process
Child terms with annotated genes: N-acetylglucosamine catabolic process (4)
